# BL2849 (MED28)

Organism: Homo sapiens
Source: Harmonizome dataset NURSA Protein Complexes
Set type: protein complex
Association: protein-protein complex associations by identification of protein in complex recovered using IP-MS
Measurement: protein complex by immuno-precipitation followed by mass spectrometry

Genes (80):
ACACA, ACTG1, ACTG2, C4B, CCT2, CNOT9, COIL, CTNNA1, DBT, DCD, DDIT4, DDX17, DDX39A, DDX3Y, DDX5, DDX52, DLAT, DLST, DSP, ELOA, FBL, FNBP4, HNRNPF, HNRNPK, HNRNPU,
HSP90AB1, HSPA2, HSPA5, HSPA6, HSPA8, IQGAP1, KHDRBS1, KIF23, LMNA, MATR3, MKI67, MSH6, NOLC1, NUMA1, NUP153, OGDH, PCBP1, PCBP3, PCCA, PDHX, PNO1, POLDIP3, POLR1A, POLR2E, RACGAP1,
RANGAP1, RAVER1, RFC1, RFC2, RFC3, RFC4, RIF1, RPA2, RUVBL1, RUVBL2, SH3GL1, SHCBP1, SIAH1, SMARCC2, SNRPB2, TAF10, TARDBP, TCOF1, TOP2A, TPR, TUBA1C, TUBA3E, TUBB, TUBB2A, TUBB4B,
TUBB6, U2AF1, UBTF, XPO1, ZNF148
